Organism: Homo sapiens
Source: MSigDB 2026.2.Hs, GO biological process

Members (32):
ABHD17A AKIRIN1 ANXA1 CAPN3 CD36 CD81 CD9 CFLAR COX8A DAG1 DMD EYS HDGFL2 IGF1 LARGE1 MAPK1 MCUB MSTN MYF6 MYMX MYOD1 MYOZ1 NACA P2RX5 PPARD
PPP3CA PTGFRN SELENON SOX15 SPAAR TMEM182 XIRP1

Gene list: GOBP_SKELETAL_MUSCLE_TISSUE_REGENERATION
skeletal muscle tissue regeneration
Exact source: GO:0043403
